GO Cellular Component Annotations 2023
Organism: Homo sapiens
Source: Harmonizome
curated annotations of genes with cellular components

HEMK2 (eRF1 methyltransferase complex)
STPG4, DPPA3, METTL23 (female pronucleus; The pronucleus originating from the ovum that is being fertilized. (Gene Ontology, GO_0001939))
RELA (NF-kappaB p50/p65 complex; A heterodimer of NF-kappa B p50 and p65 subunits. (Gene Ontology, GO_0035525))
CALCR, RAMP2 (amylin receptor complex 2)
CD247, FCER1G, FCGR3A, LILRA4, MS4A2 (Fc receptor complex; A protein complex composed of a subunit or subunits capable of binding the Fc portion of an immunoglobulin with additional signaling components. The complex functions as a receptor for immunoglobulin. (Gene Ontology, GO_0032997))
FBXO7 (classical Lewy body; Cytoplasmic inclusion, 5 to 15 micrometers in diameter, with a dense core surrounded by a halo of 10 to 20 nm wide radially oriented alpha-synuclein fibrils. (Gene Ontology, GO_0097414))
PLEKHO1 (muscle cell projection membrane)
NLGN2, NLGN3, NLGN4X, NLGN4Y (symmetric, GABA-ergic, inhibitory synapse)
FMR1, MBD5, MBD6, SALL1, SOX30, TINF2 (chromocenter; A region in which centric, heterochromatic portions of one or more chromosomes form a compact structure. (Gene Ontology, GO_0010369))
MACROH2A1 (sex chromatin; Chromatin that is part of a sex chromosome. (Gene Ontology, GO_0001739))
VAMP2 (synaptobrevin 2-SNAP-25-syntaxin-1a-complexin II complex; A SNARE complex that contains synaptobrevin 2 (VAMP2), SNAP-25, syntaxin 1a, and complexin II (or orthologs thereof). (Gene Ontology, GO_0070033))
IGHA1, IGHA2, IGKV3-20, JCHAIN, PIGR (secretory IgA immunoglobulin complex; A polymeric IgA immunoglobulin complex that is complexed with one chain of secretory component (SC). Polymeric IgA is present in mucosal areas, having been transported via a transcytosis mechanism in mucosal epithelial cells relying on the polymeric Ig receptor, a portion of which then remains bound to the polymeric IgA as secretory component. (Gene Ontology, GO_0071751))
ANLN, P2RX7, PANX1, PTPRC, TPM1 (bleb; A cell extension characterized by rapid formation, rounded shape, and scarcity of organelles within the protrusions. (Gene Ontology, GO_0032059))
FBL, FBLL1, NOP56, NOP58, RRP9, SNU13 (box C/D RNP complex; A ribonucleoprotein complex containing small nucleolar RNA of the box C/D type that can carry out ribose-2'-O-methylation of target RNAs. (Gene Ontology, GO_0031428))
DPM1, DPM2, DPM3 (dolichol-phosphate-mannose synthase complex; A protein complex that possesses dolichyl-phosphate beta-D-mannosyltransferase activity; contains a catalytic subunit, a regulatory subunit, and a third subunit that stabilizes the complex. In human and several other metazoa, the subunits are named DPM1, DPM2 and DPM3, respectively. (Gene Ontology, GO_0033185))
CUL7, FBXW8, RBX1, SKP1 (Cul7-RING ubiquitin ligase complex; A ubiquitin ligase complex in which a cullin from the Cul7 subfamily and a RING domain protein form the catalytic core; substrate specificity is conferred by a Skp1 linker and an F-box protein. (Gene Ontology, GO_0031467))
APOB (chylomicron remnant; A lipoprotein particle that is derived from a mature chylomicron particle by the removal of triglycerides from the chylomicron core by lipoprotein lipase and the subsequent loss of surface components. It characteristically contains apolipoprotein E (APOE) and is cleared from the blood by the liver. (Gene Ontology, GO_0034360))
GABBR1, GABBR2, GPR156 (G protein-coupled receptor heterodimeric complex; A protein complex that contains two G-protein coupled receptors (GPCRs) of different subtypes. Formation of a GPCR heterodimer may alter the functional property of the GPCR. (Gene Ontology, GO_0038039))
RPS27A, UBB (extrinsic component of mitochondrial outer membrane; The component of a mitochondrial outer membrane consisting of gene products and protein complexes that are loosely bound to one of its surfaces, but not integrated into the hydrophobic region. (Gene Ontology, GO_0031315))
STPG4, DPPA3, METTL23, TET3 (male pronucleus; The pronucleus originating from the spermatozoa that was involved in fertilization. (Gene Ontology, GO_0001940))
HTR2A, HTR2B, HTR2C (G protein-coupled serotonin receptor complex)
NLGN1, NLGN3, NLGN4X, NLGN4Y, SHISA6, SHISA7 (asymmetric, glutamatergic, excitatory synapse)
CTC1, STON1, TENM1 (CST complex)
CASP10, CASP8, FADD, FAF1, FAS (CD95 death-inducing signaling complex; A protein complex formed upon binding of Fas/CD95/APO-1 to its ligand. The complex includes FADD/Mort1, procaspase-8/10 and c-FLIP in addition to the ligand-bound receptor. (Gene Ontology, GO_0031265))
H1-9P, SYCP1, TNP1 (male germ cell nucleus; The nucleus of a male germ cell, a reproductive cell in males. (Gene Ontology, GO_0001673))
EQTN, FAM170B (outer acrosomal membrane; The acrosomal membrane region that underlies the plasma membrane of the sperm. This membrane fuses with the sperm plasma membrane as part of the acrosome reaction. (Gene Ontology, GO_0002081))
PLD1 (cholinergic synapse)
CCSAP, KIF18A, KIF18B, NUMA1 (mitotic spindle astral microtubule)
CCNK, CCNT1, CCNT2, CDK12, CDK13, CDK9 (cyclin/CDK positive transcription elongation factor complex; A transcription elongation factor complex that facilitates the transition from abortive to productive elongation by phosphorylating the CTD domain of the large subunit of DNA-directed RNA polymerase II, holoenzyme. Contains cyclin T and a cyclin-dependent protein kinase catalytic subunit. (Gene Ontology, GO_0008024))
TAF1B (RNA polymerase transcription factor SL1 complex; A RNA polymerase I-specific transcription factor complex that contains the TATA-box-binding protein (TBP) and at least three TBP-associated factors including proteins known in mammals as TAFI110, TAFI63 and TAFI48. (Gene Ontology, GO_0005668))
